Organism: Homo sapiens
Source: Gene Ontology annotations
Aspect: molecular function
Evidence codes: IDA direct assay; IEA electronic annotation; NAS non-traceable author statement

Genes annotated directly (2):
- MYD88 (MYD88 innate immune signal transduction adaptor): enables, IEA
- SMARCAD1 (SNF2 related chromatin remodeling ATPase with DExD box 1): enables, IDA PMID:39424143

Complexes and other annotated entities (1):
- DAXX-ATRX histone H3-specific chaperone complex: enables, NAS PMID:26340527

Further genes annotated to more specific terms (1):
DAXX

GO term: ATP-dependent histone chaperone activity
Binding to and carrying a histone or a histone complex to unload or deposit it as a nucleosome, driven by ATP hydrolysis.
Identifier: GO:0140674
Parent terms: is a catalytic activity, acting on a protein; is a ATP-dependent chromatin remodeler activity; is a histone chaperone activity
Child terms with annotated genes: ATP-dependent H3-H4 histone complex chaperone activity (1)
